# MDAMB435S

Organism: Homo sapiens
Source: Harmonizome dataset CCLE Cell Line Gene Mutation Profiles
Set type: cell line
Association: gene-cell line associations by mutation of gene in cell line
Measurement: gene mutation by hybrid capture sequencing

This cell line was originally described as a spindle shaped variant of the parental MDA-MB-435 strain isolated from the pleural effusion of a 31 year old female with metastatic, ductal adenocarcinoma of the breast. However, recent studies have reported that this line is cross-contaminated with is the M14 melanoma line. (BRENDA Tissue and Enzyme Source Ontology, BTO_0003941)

Genes (153):
AAK1 ABCC3 ACKR3 ADAM17 ADAM18 ADAM28 ADGRB3 ADGRG4 AKAP12 ARHGEF12 ASPH ATR AURKA BCR BRAF BRD3 CACNA1F CACNB2 CAD CAMK1G CAMKV CARD11 CASK CD40 CDC25C
CDK11B CDKN2A CEP43 CIT CLPTM1 CLTCL1 CNTN5 CNTN6 COL1A1 CREB3L2 CSNK1A1 CTSS CXCL12 CYLD DLC1 DST DUSP6 DVL1 EPHA3 EPHA4 EPHA6 EPHA8 EPHB3 EPHB4 ERBB4
ERC1 ETV1 FANCL FLT1 FLT3 FOS FZD1 GHR GRIA3 HERC2 HORMAD1 HOXC13 IFNB1 IL21R ILK INPP5D IRF4 JARID2 KALRN KAT6A KCNH2 KDM5A KMT2C LIFR LNX2
LRP1B LRP2 LRRK2 MAML3 MAP3K1 MAP3K14 MAP3K4 MAP3K9 MAPK9 MAST4 MCF2 MECOM MGA MKNK1 MLLT3 MMP8 MYH1 MYH11 MYLK MYO3A MYT1 NCAM1 NCOA3 NEDD8 NEK3
NEK8 NEXMIF NR1H2 NTRK2 NUP210 PCDH15 PDE4DIP PIK3CB PREX2 PRKAR1A PRKDC RECQL4 RGS22 RHOH RIF1 ROR2 SACS SEMA5B SEPTIN6 SET SIK2 SORL1 SPEN STK26 STK31
TAF1 TAF15 TAF1L TBX22 TEC TEK TEX14 TFDP1 TG TIAM1 TIMP3 TLN1 TMEM200A TNRC6B TOP2A TP53 TP63 TRIM24 TRIM33 TRIP11 TRPM8 TTBK1 TTN UNC13C VEGFC
XPA ZAP70 ZBTB16
